Organism: Homo sapiens
Source: Enrichr library Jensen COMPARTMENTS
Set type: proteins located in a subcellular compartment
Resource: http://compartments.jensenlab.org/

Genes (106):
ACTN2, ADORA1, ALS2, ANKS1B, APBB1, APP, ARC, ARF4, ARFGEF2, ARHGAP32, ARHGAP44, ARRB1, ARRB2, ASIC2, ATP1A2, ATP1A3, BAIAP2, CANX, CDK5R1, CNIH2, CNN3, COMT, CRIPT, CRYAB, CTNND1,
CTTN, CTTNBP2, DGKI, DLG4, DNM3, DRD2, DTNBP1, DVL1, EEA1, EPHA4, FARP1, FBXO2, FMR1, FRMPD4, FUS, FXR1, GIPC1, GPER1, GPM6A, GRIA1, GRID2, GRID2IP, GRIN1, GRM3, HIP1R,
HPCA, IGF2BP1, ITGB1, ITPKA, KCND2, KCNJ2, KCNN2, LAMA2, LPAR1, LRRC4, LZTS1, MAP1B, MT3, MTMR2, MYH10, MYL7, NEURL1, NLGN1, NOS1, NR1D1, NRGN, NTSR1, OPHN1, P2RX3, P2RX4,
PALM, PALMD, PPP1CA, PPP1CC, PPP1R9A, PRKAR2B, PTEN, PTPRO, RGS10, RGS14, SEPTIN11, SEZ6, SHANK1, SHANK2, SHANK3, SIPA1L1, SLC8A1, SLC8A2, SLC8A3, SLC9A6, SRGAP2, SRI, STRN, STRN4, STX4,
SYNDIG1, SYNPO, SYT11, TENM2, TIAM1, ZMYND8

Set: Neuron spine
